Disease: progressive familial intrahepatic cholestasis 1
Species: Saccharomyces cerevisiae S288C
Database: Alliance of Genome Resources disease annotations
Description: A progressive familial intrahepatic cholestasis characterized by autosomal recessive inheritance that has material basis in mutation in the ATP8B1 gene on chromosome 18q21.
Identifier: DOID:0070226
Synonyms: Byler's disease; Byler disease; fatal intrahepatic cholestasis; FIC1 deficiency; PFIC1; progressive familial intrahepatic cholestasis
Parent terms: is a autosomal recessive disease; is a progressive familial intrahepatic cholestasis
Evidence codes: IEA electronic annotation

Associated genes (1):
- DNF1 (aminophospholipid-translocating P4-type ATPase DNF1): implicated via orthology, IEA based on ATP8B1 (Hsa)
